Organism: Mus musculus
Source: Gene Ontology annotations
Aspect: biological process
Evidence codes: IDA direct assay; IMP mutant phenotype

Genes annotated directly (3):
- Sema4a (sema domain, immunoglobulin domain (Ig), transmembrane domain (TM) and short cytoplasmic domain, (semaphorin) 4A): involved in, IMP PMID:29981480
- Clstn3 (calsyntenin 3): involved in, IMP PMID:35420982
- Sema4d (sema domain, immunoglobulin domain (Ig), transmembrane domain (TM) and short cytoplasmic domain, (semaphorin) 4D): involved in, IDA PMID:23699507; IMP PMID:29981480

GO term: positive regulation of inhibitory synapse assembly
Any process that activates or increases the frequency, rate or extent of inhibitory synapse assembly.
Identifier: GO:1905704
Synonyms: positive regulation of inhibitory synapse formation; up regulation of inhibitory synapse assembly; up regulation of inhibitory synapse formation; up-regulation of inhibitory synapse assembly; up-regulation of inhibitory synapse formation; upregulation of inhibitory synapse assembly
Parent terms: is a positive regulation of synapse assembly; is a regulation of inhibitory synapse assembly
Regulates: positively regulates inhibitory synapse assembly
